# organelle disassembly

Organism: Macaca mulatta
Source: Gene Ontology annotations
Aspect: biological process
Evidence codes: IEA electronic annotation

The disaggregation of an organelle into its constituent components.

Genes annotated directly (2):
- DYRK3 (dual specificity tyrosine phosphorylation regulated kinase 3): involved in, IEA
- KIF9 (kinesin family member 9): involved in, IEA

Further genes annotated to more specific terms (58):
- EIF2D (eukaryotic translation initiation factor 2D)
- TRNT1 (tRNA nucleotidyl transferase 1)
- TCF25 (transcription factor 25)
- VCP (valosin containing protein)
- KIF5B (kinesin family member 5B)
- RNF25 (ring finger protein 25)
- ANKZF1 (ankyrin repeat and zinc finger peptidyl tRNA hydrolase 1)
- RRP7A (ribosomal RNA processing 7 homolog A)
- HDAC6 (histone deacetylase 6)
- MRRF (mitochondrial ribosome recycling factor)
- PNPLA2 (patatin like phospholipase domain containing 2)
- NEDD9 (neural precursor cell expressed, developmentally down-regulated 9)
- DENR (density regulated re-initiation and release factor)
- RCHY1 (ring finger and CHY zinc finger domain containing 1)
- ZNF598 (zinc finger protein 598, E3 ubiquitin ligase)
- AURKA (aurora kinase A)
- PELO (pelota mRNA surveillance and ribosome rescue factor)
- STX5 (syntaxin 5)
- PLK3 (polo like kinase 3)
- CCDC66 (coiled-coil domain containing 66)
- KLHDC10 (kelch domain containing 10)
- PLIN3 (perilipin 3)
- SPAST (spastin)
- UFL1 (UFM1 specific ligase 1)
- F6TSW2
- LTN1 (listerin E3 ubiquitin protein ligase 1)
- USP10 (ubiquitin specific peptidase 10)
- RNF10 (ring finger protein 10)
- ELAC1 (elaC ribonuclease Z 1)
- RACK1 (receptor for activated C kinase 1)
- VRK1 (VRK serine/threonine kinase 1)
- NEMF (nuclear export mediator factor)
- ZFAND1 (zinc finger AN1-type containing 1)
- FAF2 (Fas associated factor family member 2)
- PRKAA2 (protein kinase AMP-activated catalytic subunit alpha 2)
- PRKAA1 (protein kinase AMP-activated catalytic subunit alpha 1)
- CDK5RAP3 (CDK5 regulatory subunit associated protein 3)
- SKIC8 (SKI8 subunit of superkiller complex)
- DDRGK1 (DDRGK domain containing 1)
- EIF4E2 (eukaryotic translation initiation factor 4E family member 2)
- MTRFR (mitochondrial translation release factor in rescue)
- GCN1 (GCN1 activator of EIF2AK4)
- GIGYF2 (GRB10 interacting GYF protein 2)
- SKIC2 (SKI2 subunit of superkiller complex)
- ABCE1 (ATP binding cassette subfamily E member 1)
- KIF19 (kinesin family member 19)
- MTIF3 (mitochondrial translational initiation factor 3)
- TRIP4 (thyroid hormone receptor interactor 4)
- GFM2 (GTP dependent ribosome recycling factor mitochondrial 2)
- SAYSD1 (SAYSVFN motif domain containing 1)
- LOC712661 (perilipin-2)
- UFSP2 (UFM1 specific peptidase 2)
- RNF14 (ring finger protein 14)
- ASCC3 (activating signal cointegrator 1 complex subunit 3)
- ASCC2 (activating signal cointegrator 1 complex subunit 2)
- TRIM21 (tripartite motif containing 21)
- SKIC3 (SKI3 subunit of superkiller complex)
- HBS1L (HBS1 like translational GTPase)

Identifier: GO:1903008
Synonyms: organelle degradation
Parent terms: is a organelle organization; is a cellular component disassembly
Child terms with annotated genes: ribosome disassembly (37); cytoplasmic stress granule disassembly (6); spindle disassembly (2); cilium disassembly (6); Golgi disassembly (3); lipid droplet disassembly (5)
